Organism: Homo sapiens
Source: ChEA3 tissue library, urinary
Content: genes co-expressed with the factor in samples of this tissue

Co-expressed genes (300):
PRDM7, SLFN12L, TEX9, TPH2, TMC2, DYNAP, ANKRD20A19P, ZNF519, ZNF670-ZNF695, AL023806.1, ZNF571, ASTN2, SPATA6L, IGFL4, CCDC122, ZNF37A, CCDC30, C4BPB, LCN15, ZDHHC15, CFAP69, TRAPPC3L, KCNV1, ZNF780A, AC008072.1,
CCDC169, EFCAB6, ZNF493, C12orf76, AKR1B15, STK33, PATE4, ZNF470, NEGR1, RPL3L, NOPCHAP1, EPPIN, ZSCAN30, OLA1P3, CCDC125, ALPK1, ALG11, KIAA2012, AC073333.1, NXNL2, AP002962.1, CTD-2554C21.2, UTS2B, RPAP2, RGSL1,
RP11-536C10.3, CYP46A1, CYB5R5, RP11-749H20.3, INO80C, ZC3H11D, GALR1, LCLAT1, ZNF480, CFAP92, ZNF200, CTD-2311M21.2, CCDC144A, CYB5R4, INTU, GADL1, MTRFR, CSMD3, PGBD2, DDHD1, MIPOL1, RP1-76C18.1, TECRL, SHC4, HTRA4,
EFHC1, FGF13, KIAA1328, C8orf34, TTC7B, HTN3, POU5F2, KLRD1, RP11-455G16.1, ASB4, SRD5A1, AMN1, PUS7L, RP11-47I22.4, REDIC1, CAPS2, UNC80, FRK, CCDC83, WHAMMP3, LINC02898, RP5-1063M23.3, ZNF37BP, RP11-484L7.2, FAM47E,
SULT1C5P, MYLK3, ADAM32, SERPINA10, SHISA9, IQCF3, WHAMMP2, TCAF2, FAM241A, POTEC, RP11-9J18.1, VNN3P, ERVW-1, LPAL2, POC1B, CLN5, TEX35, PPP5D1P, ZNF280D, GSTO2, GLB1L3, ATXN3, FBXO15, FAM228B, HLA-L,
AL136097.1, PCDHA4, EFCAB3, ZNF471, KPNA5, CORIN, HTN1, RP11-15J10.8, RP11-453N18.1, FCRL3, B4GALNT2, ABCA9, SCART1, CTCFL, DELEC1, ASB3, OR11A1, SULT1B1, ZNF788P, FAM227B, KYNU, ZNF224, RPS4XP5, KCNB1, RP11-460G11.2,
TMEM212, EPS15P1, ZNF225, LECT2, SLC22A25, TIGD1, TESPA1, ATP10B, CDKL5, HELB, MOSPD2, C12orf60, ADAMTSL3, ODF2L, CLLU1, AC000367.1, CECR7, SUCLG2P4, TRABD2A, TOGARAM2, ATP9B, TTC34, RP5-1000K24.2, RP11-646I6.3, POFUT3,
RP11-169L17.3, PRDM5, CHRM5, GVQW1, RGR, CSPG4P12, SDCCAG8, FAM135B, ANKRD20A3P, SFT2D2, SPTLC3, RDH16, CA5B, ARHGEF9, DNAH3, CCDC90B, RP11-74M13.4, AC004076.7, SPINK9, AC009060.1, RNASEL, CMSS1, WTIP, LHFPL5, RP11-402K9.1,
AC017081.1, AC017081.3, TPM3P9, GCSAML, LINC00680, PDE6A, RP11-526A4.1, SERTAD4BP, NWD1, PATE2, WDPCP, DNAJC10, ZNF429, FOXD4L5, ARHGAP15, EFCAB5, PARP15, ZNF562, ALG9, KCNE4, ZC3H8, RP11-619A10.1, ABCC9, HNRNPA1P54, ZNF549,
MTHFD2L, ADH4, FBXO24, ZNF611, ZNF546, OPRM1, RP11-386I23.1, HLA-DQA1, CFAP221, TPRXL, MYORG, USP17L2, ACSF3, USP33, REXO1L1P, ANKRD20A8P, STK31, ZFP14, GOLGA2P5, EYS, C4orf17, CATSPERB, SNX18P3, FSIP2, PPIP5K2,
ZNF736, SOD2, LINS1, OR7A5, APOL4, ZNF44, B3GAT1, FAM186A, CDKL3, LDHAL6CP, FCRL5, TMEM236, ANGEL2, CCDC144NL, TMEM182, ATP5F1AP10, USH2A, DLEU1, SLC38A6, KIR3DX1, FPGT-TNNI3K, RPL23AP82, CRYBB2P1, ARHGAP28, CHP2,
ZNF621, RP11-124L9.2, CCDC144BP, ZNF568, UGGT2, SZT2, PDE6C, DNAJB7, TBC1D29P, STK3, NFX1, FAM111B, AC004813.1, SLC35D4, RTKN2, KLF8, MAB21L3, METTL8, XKR4, RP11-10O17.1, TMCO5A, ITK, MTCO1P1, RP11-111M22.2, WFDC1

Transcription factor: ZNF585A (zinc finger protein 585A)
